# GOBP_POSITIVE_REGULATION_OF_NEUROEPITHELIAL_CELL_DIFFERENTIATION

Organism: Mus musculus
Source: MSigDB 2026.2.Mm, GO biological process

positive regulation of neuroepithelial cell differentiation

Members (7):
- Serpine1 (serine (or cysteine) peptidase inhibitor, clade E, member 1)
- Ipo7 (importin 7)
- Lef1 (lymphoid enhancer binding factor 1)
- Rptor (regulatory associated protein of MTOR, complex 1)
- Ctnnb1 (catenin beta 1)
- Bmp2 (bone morphogenetic protein 2)
- Bmp4 (bone morphogenetic protein 4)

Exact source: GO:1902913
